propionate catabolic process
Dictyostelium discoideum, Gene Ontology annotations

The chemical reactions and pathways resulting in the breakdown of propionate, the anion derived from propionic acid.

Identifier: GO:0019543
Synonyms: propionate breakdown; propionate catabolism; propionate degradation
Parent terms: is a propionate metabolic process; is a short-chain fatty acid catabolic process
Aspect: biological process
Evidence codes: IBA biological aspect of ancestor; IEA electronic annotation

Genes annotated directly (2):
- prpD (hypothetical protein): involved in, IEA
- DDB_G0287281 (citrate synthase): involved in, IBA
